microRNA set: chromatin-protein adaptor activity (GO:0140463)
Species: Homo sapiens
Database: miEAA, GO Annotations indirect mature

microRNAs (46):
hsa-miR-6797-5p hsa-miR-6133 hsa-miR-6129 hsa-miR-24-3p hsa-miR-92b-3p hsa-miR-4282 hsa-miR-1321 hsa-miR-221-3p hsa-miR-4739 hsa-miR-6894-5p hsa-miR-210-3p hsa-miR-6880-5p hsa-miR-6867-5p hsa-miR-130b-3p hsa-miR-103a-3p hsa-miR-3686 hsa-miR-6818-5p hsa-miR-6127 hsa-miR-8485 hsa-miR-92a-3p hsa-miR-574-5p hsa-miR-4742-3p hsa-miR-32-5p hsa-miR-8085 hsa-miR-6130
hsa-miR-449a hsa-miR-4691-3p hsa-miR-1249-5p hsa-miR-129-5p hsa-miR-16-5p hsa-miR-532-5p hsa-miR-218-5p hsa-miR-877-3p hsa-miR-4756-5p hsa-miR-7106-5p hsa-miR-4778-5p hsa-miR-766-5p hsa-miR-6760-5p hsa-miR-6873-5p hsa-miR-152-3p hsa-miR-6077 hsa-miR-144-3p hsa-miR-4510 hsa-miR-19b-3p hsa-miR-4779 hsa-miR-6731-5p
